# SLBP independent Processing of Histone Pre-mRNAs

Organism: Rattus norvegicus
Source: Reactome, Enrichment Map gene sets
Note: members projected from human orthologs

Genes (10):
Zfp473, Ncbp1, Snrpe, Snrpf, Snrpb, Snrpd3, Lsm10, Ncbp2, Lsm11, Snrpg

Identifier: R-RNO-111367.1
